Organism: Danio rerio
Source: Alliance of Genome Resources disease annotations
Evidence codes: IEA electronic annotation

Associated genes (2):
- trpv1 (transient receptor potential cation channel, subfamily V, member 1): implicated via orthology, IEA based on Trpv1 (Rno)
- abat (4-aminobutyrate aminotransferase): implicated via orthology, IEA based on Abat (Rno)

Disease: reflex epilepsy
A variable age at onset electroclinical syndrome that is consistently induced by identifiable and objective-specific triggers, which may be an afferent stimulus or by the patient's own activity.
Identifier: DOID:2548
Synonyms: AGS; cursive epilepsy; Cursive Reflex Epilepsy (Running); Decision Making Reflex Epilepsy; eating-induced epilepsies; Eating Induced Epilepsy
Parent terms: is a variable age at onset electroclinical syndrome
